# GOBP_REGULATION_OF_LYSOSOME_ORGANIZATION

Organism: Homo sapiens
Source: MSigDB 2026.2.Hs, GO biological process

regulation of lysosome organization

Members (13):
BECN1, FLCN, FNIP1, GABARAP, GRN, IRGM, LAPTM4B, MCOLN1, MTOR, PPP3CB, SCARB2, STING1, TFEB

Exact source: GO:1905671
